# M13.28 Protein synthesis

Organism: Homo sapiens
Source: BloodGen3 blood transcription modules
Method: co-expression across 16 blood transcriptome conditions

Genes (29):
EEF1A1, LOC387841, LOC389435, LOC401019, LOC401206, LOC402057, LOC440733, LOC441034, LOC642210, LOC650276, LOC652071, NACA, RPL11, RPL3, RPL30, RPL32, RPL38, RPL39, RPL6, RPLP1, RPLP2, RPS10, RPS11, RPS17, RPS19,
RPS24, RPS25, RPS27A, RPS29

Module aggregate: A1
